cell junction assembly
Xenopus tropicalis, Gene Ontology annotations

A cellular process that results in the aggregation, arrangement and bonding together of a set of components to form a cell junction.

Identifier: GO:0034329
Parent terms: is a cellular component assembly; is a cell junction organization
Child terms with annotated genes: cell-cell junction assembly (45); cell-substrate junction assembly (3); synapse assembly (36)
Aspect: biological process
Evidence codes: IEA electronic annotation; ISS sequence or structural similarity

Genes annotated directly (3):
- grhl2 (grainyhead like transcription factor 2): acts upstream of or within, ISS
- pak1 (p21 protein (Cdc42/Rac)-activated kinase 1): acts upstream of or within, IEA
- tln2 (talin 2): acts upstream of or within, IEA

Further genes annotated to more specific terms (82):
adgrl3, bsn, cdh1, cdh10, cdh11, cdh12, cdh13, cdh15, cdh16, cdh17, cdh18, cdh19, cdh2, cdh20, cdh22, cdh24, cdh26, cdh3, cdh4, cdh5, cdh6, cdh7, cdh8, cdh9, cdhr2,
celsr3, cldn1, cldn11, cldn18, cldn19, cldn3, cldn5, coro2b, dscam, fbxo45, flcn, flrt3, fn1, gabra1, gabra2, gabra3, gabra5, gabra6, gabrg2, gabrg3, kirrel3, lgi2, LOC100492690, LOC101733157, lrrc4,
lsr, marveld2, mpdz, nlgn1, nlgn2, nlgn3, nlgn4x, nrxn1, nrxn2, nrxn3, ocel1, ocel1.2, ocln, patj, pcdh17, pclo, plec, plxna1, plxna2, plxna4, plxnb1, plxnb2, plxnb3, plxnc1, plxnd1,
pof1b, slc39a9, tbcd, vsig10, vsig10l2, zdhhc2, znf703
